Organism: Homo sapiens
Source: ChEA3 tissue library, pancreas
Content: genes co-expressed with the factor in samples of this tissue

Co-expressed genes (300):
TASP1, RFESD, ZUP1, TRMT61B, PRIMPOL, ZNF699, ZNF79, KANSL2, RP11-467H10.1, HELQ, TFB2M, CNOT8, ZNF564, C3orf38, ZNF230, TRMT5, SHLD3, ZNF287, COPS3, RPL23AP46, CH17-270A2.2, ADPRM, MTERF3, H4C1, TTC1,
SNX2, ASTE1, SNRNP40, KRABD4, ZNF582, GAPDHP60, ZNF77, RPL10P15, RP11-4M23.4, MTERF1, YEATS4, PCGF6, HNRNPA1P11, RBM45, KRT18P24, ZNF615, FAM209A, NFXL1, PET117, ING3, NUP54, TRMT11, RP11-483E23.3, RPL35AP33, CDC123,
MIS12, RMDN2, SUB1P2, OR51C4P, WDSUB1, CCNH, AP000925.2, ANGPTL5, RP11-167N24.3, WTAP, CDC40, HNRNPA1P19, C17orf58, NSMCE2, SLC25A17, RP11-613M10.8, TXNP6, RP3-354N19.3, NPM1P17, ERCC8, ZNF614, SLC9B1P4, GAPDHP42, SCFD1, SLC9B1P2,
OR2U1P, RP11-114F3.5, MED7, RP11-344N17.9, RP11-449I17.9, AC006011.4, NUTF2P4, AC009518.2, RP4-562J12.1, CTC-281M20.3, SPANXN5, DNAJA1P2, MGAT4D, SCGB2A2, RP11-378J18.6, POTEB2, METTL21C, HMGB3P11, XXBAC-B476C20.10, ARL2BPP10, RP11-758G22.2, AC009518.3, HMGB1P32, TEX30, RP11-515C16.1,
YTHDF2P1, GS1-259H13.13, UCHL5, TSEN15, LRRC72, RP4-799G3.2, FRG2HP, SPANXD, CTBP2P2, PFDN1, DUSP11, RP11-39E3.5, RPL22P19, RPL23AP63, DFFBP1, PNMA6B, RNF138, RP11-126M14.1, MTND5P7, MTND4P7, MTCO3P9, NDUFAF4P1, RP11-9M16.3, TRAPPC13, CRYGC,
SETP10, BMS1P16, RP11-974F13.1, NCK1, RP11-670E13.3, ZNF101P1, ACTBP8, RP11-488L18.6, RP11-390G14.1, NLRP13, POLR1F, TRMT10A, FRG1KP, ATG3, NDUFAF4P4, ZNF689, OR1K1, RP11-423E7.1, SF3A3, RPL12P28, SGCZ, FDPSP3, RP11-63A23.2, PARL, DTD1,
KRT18P15, PPA2, POU5F1P5, TAF9, NT5CP1, UBBP2, UBA52P5, OGFOD1P1, AC010150.1, KATNA1, OR51B2, ZSCAN21, ABITRAM, CDK7, SLU7, ERICH6B, RP11-236P24.1, IL3, TXNDC9, ATG4A, RP4-631H13.4, RP4-756H11.5, SPIN2B, MRPS9, TRIM60P14,
ZPBP, RP11-72K17.2, RP11-477G18.2, LYG1, MRPL19, MBLAC2, AP000350.6, IFIT5, LEO1, SLC25A38, PMS2P1, RP11-18B3.2, TMLHE, RP11-235P11.1, PMPCB, AC008850.3, PRKRA, APTX, TANK, SAR1A, DYNC1LI1, RBM18, ZNF443, FRG2DP, KLHL20,
INSM2, CCDC43, MRPS22, CROCCP4, ZBTB14, SBDSP1, RP11-391J13.1, HDX, GIN1, DNAJC8, ZC3H15, CNBP, MRPL50, SPANXN1, RWDD4, GPR34, HSF2, HNRNPA1P72, RAE1, RLIG1, MRM2, HTR2C, EXOSC9, DPM1, ZNF563,
IL17D, ACP1, ZCCHC10, SNX25P1, ZBED8L, FECH, RP11-366M4.15, RP11-421N8.1, SLC47A1P1, ZNF597, C1DP2, HMGB1P4, CETN4P, MGAT4EP, AC005730.2, PBDC1, RPL7AP65, RP11-55K22.2, AL021546.6, SMIM8, CGRRF1, PLD6, PSMC1, CARNMT1, FRG1,
CCDC121, RP5-1052I5.2, ZNF852, ATP5MKP1, ARL2BP, NANP, CDKN2AIP, ELAC1, FASTKD3, AC116050.1, SHLD2P3, HMGN4, ZNF235, VRK1, RP11-366M4.11, EEF1B2P6, ABHD17B, BLVRA, TMEM247, BLOC1S5, HOMER1, PLGLA, TBCEL, SNAP47, ELOCP22,
NT5CP2, CTD-2372A4.1, RP13-213K19.1, RP11-548K12.1, AGGF1, ZNF138, MRPL47, C11orf87, MYNN, CISD2, MAD2L1BP, RP11-500M8.7, RP13-638C3.6, RPL21P10, PSMA2, FAM185A, NIPSNAP3B, NIP7, COQ10B, ATP5PB, GCFC2, TRIM23, INTS12, ACTR6, ULK4P3

Transcription factor: ZNF222 (zinc finger protein 222)
